lipid oxidation
Homo sapiens, Harmonizome dataset GO Biological Process Annotations 2015

The removal of one or more electrons from a lipid, with or without the concomitant removal of a proton or protons, by reaction with an electron-accepting substance, by addition of oxygen or by removal of hydrogen. (Gene Ontology, GO_0034440)

Link: http://amigo.geneontology.org/amigo/term/GO:0034440
Set type: biological process

Genes (64):
ABCD1, ABCD2, ABCD3, ACAA1, ACAD11, ACADL, ACADM, ACADS, ACADVL, ACOT8, ACOX1, ACOX2, ACOX3, ACOXL, ACSM1, ADH7, ADIPOQ, ADIPOR1, ADIPOR2, ALOX12, AMACR, BDH2, CPT1A, CPT1B, CPT1C,
CPT2, CRAT, CROT, CYP4V2, DECR1, ECH1, ECHS1, ECI1, EHHADH, ETFDH, GCDH, HACL1, HADH, HADHA, HADHB, HAO1, HAO2, HSD17B4, LEP, MAPK14, MCEE, MMAA, MMUT, PCCA, PCCB,
PEX13, PEX2, PEX7, PHYH, PLA2G7, POR, PPARD, PPARG, PPARGC1A, PRKAA1, SCP2, SESN2, SLC25A17, SLC27A2
